Organism: Mus musculus
Source: MSigDB 2026.2.Mm, Reactome pathways

Members (15):
- Acat2 (acetyl-Coenzyme A acetyltransferase 2)
- Fdft1 (farnesyl diphosphate farnesyl transferase 1)
- Fdps (farnesyl diphosphate synthetase)
- Ggps1 (geranylgeranyl diphosphate synthase 1)
- Hmgcr (3-hydroxy-3-methylglutaryl-Coenzyme A reductase)
- Hmgcs1 (3-hydroxy-3-methylglutaryl-Coenzyme A synthase 1)
- Idi1 (isopentenyl-diphosphate delta isomerase)
- Idi2 (isopentenyl-diphosphate delta isomerase 2)
- Idi2l (isopentenyl-diphosphate delta isomerase 2 like)
- Lss (lanosterol synthase)
- Mvd (mevalonate (diphospho) decarboxylase)
- Mvk (mevalonate kinase)
- Plpp6 (phospholipid phosphatase 6)
- Pmvk (phosphomevalonate kinase)
- Sqle (squalene epoxidase)

Gene set: REACTOME_LANOSTEROL_BIOSYNTHESIS
Lanosterol biosynthesis
Exact source: R-MMU-9969896
